Organism: Homo sapiens
Source: Gene Ontology annotations
Aspect: biological process
Evidence codes: IEA electronic annotation; TAS traceable author statement

Genes annotated directly (3):
- FCGR2B (Fc gamma receptor IIb): involved in, TAS PMID:26683154
- IRF8 (interferon regulatory factor 8): involved in, IEA
- SPI1 (Spi-1 proto-oncogene): involved in, IEA

GO term: follicular B cell differentiation
The process in which a B cell in the spleen acquires the specialized features of a follicular B cell. Follicular B cells are major population of mature recirculating B cells in the spleen and are located in the B-cell follicle region.
Identifier: GO:0002316
Synonyms: follicular B lymphocyte differentiation; follicular B-cell differentiation; follicular B-lymphocyte differentiation
Parent terms: is a mature B cell differentiation involved in immune response
